# purine ribonucleotide biosynthetic process

Organism: Danio rerio
Source: Gene Ontology annotations
Aspect: biological process
Evidence codes: IEA electronic annotation

The chemical reactions and pathways resulting in the formation of a purine ribonucleotide, a compound consisting of ribonucleoside (a purine base linked to a ribose sugar) esterified with a phosphate group at either the 3' or 5'-hydroxyl group of the sugar.

Genes annotated directly (1):
- adsl (adenylosuccinate lyase): involved in, IEA

Further genes annotated to more specific terms (64):
- adcy1b (adenylate cyclase 1b)
- adcy2a (adenylate cyclase 2a)
- adcy2b (adenylate cyclase 2b (brain))
- adcy3a (adenylate cyclase 3a)
- adcy3b (adenylate cyclase 3b)
- adcy5 (adenylate cyclase 5)
- adcy6a (adenylate cyclase 6a)
- adcy6b (adenylate cyclase 6b)
- adcy7 (adenylate cyclase 7)
- adcy9a (adenylate cyclase 9a)
- adss1 (adenylosuccinate synthase 1)
- adss2 (adenylosuccinate synthase 2)
- adss2l (adenylosuccinate synthase 2, like)
- ak1 (adenylate kinase 1)
- ak2 (adenylate kinase 2)
- ak3 (adenylate kinase 3)
- ampd2a (adenosine monophosphate deaminase 2a)
- ampd2b (adenosine monophosphate deaminase 2b)
- ampd3a (adenosine monophosphate deaminase 3a)
- atp5f1c (ATP synthase F1 subunit gamma)
- atp5f1e (ATP synthase F1 subunit epsilon)
- atp5mf (ATP synthase membrane subunit f)
- ccdc18 (coiled-coil domain containing 18)
- gc2 (guanylyl cyclase 2)
- gmps (guanosine monophosphate synthase)
- gucy1a2 (guanylate cyclase 1 soluble subunit alpha 2)
- gucy1b2 (guanylate cyclase 1, soluble, beta 2)
- gucy2ca (guanylate cyclase 2Ca)
- gucy2cb (guanylate cyclase 2Cb)
- gucy2d (guanylate cyclase 2D, retinal)
- gucy2f (guanylate cyclase 2F, retinal)
- gucy2g (guanylate cyclase 2g)
- guk1a (guanylate kinase 1a)
- impdh1a (inosine monophosphate dehydrogenase 1a)
- impdh1b (inosine monophosphate dehydrogenase 1b)
- impdh2 (inosine monophosphate dehydrogenase 2)
- mrpl24 (mitochondrial ribosomal protein L24)
- mt-atp8 (ATP synthase 8, mitochondrial)
- nme2a (NME/NM23 nucleoside diphosphate kinase 2a)
- nme2b.1 (NME/NM23 nucleoside diphosphate kinase 2b, tandem duplicate 1)
- nme3 (NME/NM23 nucleoside diphosphate kinase 3)
- nme4 (NME/NM23 nucleoside diphosphate kinase 4)
- nme5 (NME/NM23 family member 5)
- nme6 (NME/NM23 nucleoside diphosphate kinase 6)
- nme7 (NME/NM23 family member 7)
- nme9 (NME/NM23 family member 9)
- nppa (natriuretic peptide A)
- nppb (natriuretic peptide B)
- nppc (natriuretic peptide C)
- npr1a (natriuretic peptide receptor 1a)
- npr1b (natriuretic peptide receptor 1b)
- npr2 (natriuretic peptide receptor 2)
- paics (phosphoribosylaminoimidazole carboxylase, phosphoribosylaminoimidazole succinocarboxamide synthetase)
- papss2b (3'-phosphoadenosine 5'-phosphosulfate synthase 2b)
- pfas (phosphoribosylformylglycinamidine synthase)
- prtfdc1a (phosphoribosyl transferase domain containing 1a)
- si:cabz01112025.1 (si:cabz01112025.1)
- si:ch211-132f19.7 (si:ch211-132f19.7)
- si:ch211-140m22.7 (si:ch211-140m22.7)
- si:dkey-206f10.1 (si:dkey-206f10.1)
- si:dkey-21c1.4 (si:dkey-21c1.4)
- si:dkey-22n8.3 (si:dkey-22n8.3)
- si:dkey-261j15.2 (si:dkey-261j15.2)
- si:dkey-37g12.1 (si:dkey-37g12.1)

Identifier: GO:0009152
Synonyms: purine ribonucleotide anabolism; purine ribonucleotide biosynthesis; purine ribonucleotide formation; purine ribonucleotide synthesis
Parent terms: is a purine nucleotide biosynthetic process; is a purine ribonucleotide metabolic process; is a ribonucleotide biosynthetic process
Child terms with annotated genes: AMP biosynthetic process (4); cAMP biosynthetic process (13); ADP biosynthetic process (3); GMP biosynthetic process (5); cGMP biosynthetic process (16); GTP biosynthetic process (11); IMP biosynthetic process (8); ATP biosynthetic process (8); GDP biosynthetic process (1); 3'-phosphoadenosine 5'-phosphosulfate biosynthetic process (1); purine ribonucleotide salvage (4)
